Arp2/3 complex-mediated actin nucleation (GO:0034314)
Mus musculus, miEAA, GO Annotations indirect mature

microRNAs (40):
- mmu-miR-883a-5p
- mmu-miR-344-3p
- mmu-miR-22-3p
- mmu-miR-344c-3p
- mmu-miR-301b-3p
- mmu-miR-466d-5p
- mmu-miR-804
- mmu-miR-665-3p
- mmu-miR-760-5p
- mmu-miR-466l-5p
- mmu-miR-5101
- mmu-miR-125b-5p
- mmu-miR-19b-3p
- mmu-miR-706
- mmu-miR-351-5p
- mmu-miR-466k
- mmu-miR-124-3p
- mmu-miR-1197-3p
- mmu-miR-34b-5p
- mmu-miR-339-5p
- mmu-miR-509-5p
- mmu-miR-181a-5p
- mmu-miR-667-3p
- mmu-miR-3077-3p
- mmu-miR-10a-5p
- mmu-miR-546
- mmu-miR-340-5p
- mmu-miR-125a-5p
- mmu-miR-684
- mmu-miR-9-5p
- mmu-miR-1946a
- mmu-miR-1195
- mmu-miR-10b-5p
- mmu-miR-466i-5p
- mmu-miR-690
- mmu-miR-29a-3p
- mmu-miR-129-5p
- mmu-miR-673-3p
- mmu-miR-3089-5p
- mmu-miR-666-3p
